# ASCL3 (achaete-scute family bHLH transcription factor 3)

Organism: Homo sapiens
Source: ChEA3 tissue library, innate immunity
Content: genes co-expressed with the factor in samples of this tissue

Co-expressed genes (300):
SAPCD2P2, TIMM8BP1, RP11-206P5.2, GTF2IP3, ITGA3, CTC-398G3.6, KCNA10, RP11-807H22.6, CFAP251, CDH23, GDF7, SLC6A7, DOP1B, ABHD17AP9, IGF2R, ST14, PI4KA, AC090498.1, HTT, TEX2, WASF2, SPOCD1, KEL, RAPGEF3, AC073464.4,
COL8A2, PRSS41, SHANK3, ADCY3, GAL, TMEM63A, TMEM164, FCMR, GJA5, LASP1, TMEM114, AC010492.2, FAM120A, TGFBRAP1, RHOBTB2, DUSP13B, RASL11B, OTUB2, VWA5A, AFAP1L1, RPS6KA1, KLF15, RP11-524L6.3, IL17RA, GALNS,
CHIT1, TEKTIP1, CHI3L1, SULT1C2, GCN1, DOCK3, OR2M3, RP11-740D6.3, IQGAP3, GM2A, GPC4, TATDN2P2, GPAT2, SH3RF3, GIPC3, DDI2, ALPK3, PRADC1P1, PEBP4, INPPL1, RRBP1, ANKRD63, AC073055.2, ITPR1, G6PD,
SLC1A4, MEP1A, KCNJ1, LOC102723475, EIF4G1, MIEF1, TGM2, EPB41L1, ANXA11, AC009238.6, FLNA, FBXO38, CIRSR, PTCHD3P3, ITGAX, KRT79, MYH9, TLN1, SLC9A7, KCNJ5-AS1, ATP11A, PPARA, STIP1, DGKZ, MYOD1,
RREB1, PRPF8, ARFGEF2, LIMK1, IQSEC1, MFSD12, CPT1A, LIMD1, HSD3B7, ACTN1, SLC38A12, DNAJB5P1, HIC2, ZZEF1, MBP, CA15P1, LCP1, RP11-857B24.3, RAPGEF1, TRRAP, XXBAC-BPG111L9.8, MCM3AP, RSPH3, MTOR, BP-2171C21.6,
TM4SF19, RHBDF1, PHKA1, SALL4, SLC26A11, NCAPH, DYRK2, USP2, ST6GALNAC6, CDK18, CIAO1, OR2A2, RP11-169D4.4, VWFP1, LSP1, PDE3B, TBC1D9B, SLC6A6, SLC48A1, TRAPPC10, IARS1, ARHGEF18, PPIP5K1, KIAA0930, VWF,
KCNAB2, PCARE, TRPV2, TRIM35, PAFAH2, PSG2, NOP9, LRRFIP1, DNM2, HMGXB3, SDC1, WWOX, GUSB, OVOL1, MBL1P, UGGT1, ARAP1, SCARB1, CHD1L, ST6GALNAC4, CCDC162P, PPARGC1B, CYGB, SLC15A3, CD84,
SLC37A2, PDPR, TMEM151A, LPL, AP3D1, GPR150, NMT1, FKBP15, ACOT2, RP11-309L24.4, WWP2, CBL, HMGB3P31, KANK4, CD164, TIE1, ERGIC1, MUC20P1, NCEH1, PRDX6, NCKAP1L, MBOAT1, BMS1P3, OSBP2, SMCR8,
MFN2, TRIM54, BEND3P2, KCP, OXER1, FEM1A, MYL9, SNX18P1Y, ACTN4, WDR81, SNTB1, TMEM266, CARD14, ICMT, CD52, MACROH2A1, SLC1A5, LDLRAP1, TSBP1, GIT2, ZNF385A, ATP6AP1, CNOT1, DDB1, ITGB2,
FGD6, HECTD1, SEC16A, RP11-214K3.5, ATP6V0CP1, RP11-177C12.1, CORO2A, FRRS1, ZYX, RP11-108O10.8, KCTD5, ATP2A2, BRPF1, TMEM127, PIEZO1, MINDY1, EVL, ARHGAP17, TRPV6, LRP1, SLC29A3, NSF, PLXNC1, RP4-816N1.8, CTD-2550O8.5,
ARRB1, NFATC3, CREB3L2, ABHD2, AC023283.1, MYO1F, AP4E1, AC090094.1, ASXL2, CLPTM1, PKD1P5, DARS2, LARS2, LSR, UNC5A, TEP1, MTND4P6, MAP3K3, CHST11, RPL23AP87, TGFBR2, LRRC8A, SLC9A2, GCLC, SLC23A2,
DOCK8, NIFKP2, ATP13A2, MRAS, MTMR1, TM4SF19-DYNLT2B, NRROS, AC093162.3, DIAPH1, RPL12P22, ASPHD1, SP1, TNS3, ALDH3B1, AC007064.25, ZBTB47, NATD1, ZDHHC5, RP11-47G11.2, RP3-405J10.2, ERMP1, ZNF589, C2CD2L, MYOZ1, FAM187B
